# hyperuricemia

Organism: Homo sapiens
Source: Harmonizome dataset GAD Gene-Disease Associations
Set type: disease
Association: gene-disease associations curated from genetic association studies
Measurement: genetic association by data aggregation from genome-wide association and other genetic association studies

An acquired metabolic disease that has_material_basis_in an abnormally high level of uric acid in the blood. (Human Disease Ontology, DOID_1920)

Genes (8):
ADRB3 APOA1 APOA4 APOC3 GNB3 MTHFR SLC22A12 SLC2A9
